Organism: Homo sapiens
Source: Human Reference Atlas ASCT+B tables
Organ: allen brain
References: Siletti, Kimberly et al. 2022. "Transcriptomic diversity of cell types across the adult human brain." bioRxiv. https://doi.org/10.1101/2022.10.12.511898; https://doi.org/10.1101/2022.10.12.511898

Gene markers (3):
- SLC6A13 (solute carrier family 6 member 13)
- SLC6A12 (solute carrier family 6 member 12)
- ASPN (asporin)

Cell type: Per_23, allen brain
Located in: brain
